dinucleotide phosphatase activity
Gallus gallus, Gene Ontology annotations

Catalysis of the reaction: a dinucleotide + H2O = 2 mononucleotides.

Identifier: GO:0004551
Synonyms: nucleotide pyrophosphatase activity
Parent terms: is a pyrophosphatase activity
Child terms with annotated genes: NAD+ diphosphatase activity (2); NADH pyrophosphatase activity (3); FAD diphosphatase activity (2)
Aspect: molecular function
Evidence codes: IBA biological aspect of ancestor; IEA electronic annotation

Genes annotated directly (1):
- ENPP1 (ectonucleotide pyrophosphatase/phosphodiesterase 1): enables, IBA; IEA

Further genes annotated to more specific terms (4):
- NUDT12 (nudix hydrolase 12)
- A0A8V0XG24
- FLAD1 (flavin adenine dinucleotide synthetase 1)
- SELENOO (selenoprotein O)
